Disease: oocyte/zygote/embryo maturation arrest 16
Species: Homo sapiens
Database: Rat Genome Database disease ontology annotations
Description: An oocyte/zygote/embryo maturation arrest that is characterized by female infertility due to embryonic arrest at the 2- to 5-cell stage and that has material basis in homozygous or compound heterozygous mutation in the PADI6 gene on chromosome 1p36.13.
Identifier: DOID:0061318
Synonyms: OZEMA16; PADI6-related condition; preimplantation embryonic lethality 2; PREMBL2
Parent terms: is a autosomal recessive disease; is a oocyte/zygote/embryo maturation arrest; is a Embryo Loss; is a Female Infertility
Evidence codes: IAGP association of genotype and phenotype

Genes annotated directly (1):
- PADI6 (peptidyl arginine deiminase 6): IAGP from ClinVar; IAGP from OMIM; IAGP from ClinVar PMID:17587491; 1 more
